# geleophysic dysplasia 2

Organism: Xenopus tropicalis
Source: Alliance of Genome Resources disease annotations
Evidence codes: IEA electronic annotation

A geleophysic dysplasia that has material basis in heterozygous mutation in exon 41 or 42 of the FBN1 gene on chromosome 15q21.1.

Associated genes (1):
- fbn1 (fibrillin 1): implicated via orthology, IEA based on FBN1 (Hsa)

Identifier: DOID:0111726
Synonyms: GPHYSD2
Parent terms: is a autosomal dominant disease; is a geleophysic dysplasia
